Set: mir1290
Species: Homo sapiens
Database: Harmonizome dataset GeneRIF Biological Term Annotations
Description: microRNA 1290. microRNAs (miRNAs) are short (20-24 nt) non-coding RNAs that are involved in post-transcriptional regulation of gene expression in multicellular organisms by affecting both the stability and translation of mRNAs. miRNAs are transcribed by RNA polymerase II as part of capped and polyadenylated primary transcripts (pri-miRNAs) that can be either protein-coding or non-coding. The primary transcript is cleaved by the Drosha ribonuclease III enzyme to produce an approximately 70-nt stem-loop precursor miRNA (pre-miRNA), which is further cleaved by the cytoplasmic Dicer ribonuclease to generate the mature miRNA and antisense miRNA star (miRNA*) products. The mature miRNA is incorporated into a RNA-induced silencing complex (RISC), which recognizes target mRNAs through imperfect base pairing with the miRNA and most commonly results in translational inhibition or destabilization of the target mRNA. The RefSeq represents the predicted microRNA stem-loop. [provided by RefSeq, Sep 2009] (NCBI Entrez Gene Database, 100302276)
Set type: biological term
Association: gene-biological term associations from literature-supported statements describing functions of genes
Measurement: association by literature curation

Genes (2):
- MIR1290 (microRNA 1290)
- MYLK (myosin light chain kinase)
